Organism: Schizosaccharomyces pombe
Source: Gene Ontology annotations
Aspect: biological process
Evidence codes: IBA biological aspect of ancestor; IEA electronic annotation

Genes annotated directly (1):
- hal4 (serine/threonine protein kinase Hal4): involved in, IBA; IEA

Genes annotated directly: involved in, IEA (4):
- cis4 (Golgi zinc importer, CDF family, Cis4)
- zrg17 (Zn(2+) transporter Zrg17)
- mmt1 (mitochondrial iron ion transporter)
- zhf1 (ER zinc importer, CDF family, Zhf1)

Further genes annotated to more specific terms (73):
ccc2, shu1, vma4, vma5, vma13, pmc1, pma1, pcl1, sod22, vma16, izh3, vcx1, cao1, SPOM_SPAC15A10.06, isu1, gdt1, loz1, izh2, nhe1, ppb1, fio1, sib1, cta4, bch1, gdt2,
sod1, str1, vma6, SPOM_SPBC2G5.01, sib2, zip2, SPOM_SPAC3A12.06C, SPOM_SPBC27B12.12C, grx4, str2, cnb1, oxr1, frp2, cta5, fxn1, vph1, cta3, prz1, zip3, pma2, SPOM_SPCC1672.11C, oct1, sco1, vma2, fip1,
mnr2, frp1, trk2, pmr1, cfr1, sst1, str3, trk1, zrt1, msy2, SPOM_SPAC2F3.18C, php4, vma8, kha1, pdt1, fep1, fet4, fra2, cuf1, bxi1, msy1, zng1, atm1

GO term: intracellular monoatomic cation homeostasis
A homeostatic process involved in the maintenance of a steady state level of monoatomic cations within a cell. Monatomic cations (also called simple cations) are cations consisting of exactly one atom.
Identifier: GO:0030003
Synonyms: cellular monoatomic cation homeostasis
Parent terms: is a intracellular monoatomic ion homeostasis; is a monoatomic cation homeostasis
Child terms with annotated genes: intracellular calcium ion homeostasis (20); intracellular copper ion homeostasis (4); intracellular iron ion homeostasis (20); intracellular zinc ion homeostasis (11); intracellular sodium ion homeostasis (1); intracellular magnesium ion homeostasis (2); intracellular potassium ion homeostasis (7); intracellular manganese ion homeostasis (2); regulation of intracellular pH (14)
